internuclear ophthalmoplegia
Homo sapiens, Harmonizome dataset DISEASES Text-mining Gene-Disease Association Evidence Scores

Set type: disease
Association: gene-disease associations from automated text-mining of biomedical literature
Measurement: association by text-mining

Genes (13):
OMG BMP2K CXCR5 HCRT MBP HEXA PTCH1 AQP4 PSEN1 IFNB1 NF1 BCHE F3
